CHN1 (Homo sapiens): relations recorded in curated interaction databases

CHN1 interacts with ACVR1 (BIND/HPRD) [PMID 15761153]; ADORA2A (IntAct/BioGRID) [PMID 28298427]; ALDH1A1 (BioGRID) [PMID 35271311]; ALS2 (BioGRID) [PMID 32203420]; ANKK1 (IntAct/BioGRID) [PMID 32296183]; ARHGAP32 (BioGRID) [PMID 32203420]; BMPR1B (BIND/HPRD) [PMID 15761153]; CDK5 (HPRD) [PMID 15013773]; CDK5R1 (HPRD) [PMID 15013773]; CDK5R2 (IntAct) [PMID 15013773]; CHN2 (IntAct/BioGRID) [PMID 28514442, 33961781]; CRAT (BioGRID) [PMID 35831314]; DOCK1 (BioGRID) [PMID 32203420]; ERBB2 (IntAct/BioGRID) [PMID 16273093]; FARP2 (IntAct/BioGRID) [PMID 32203420]; GTF3C1 (IntAct/BioGRID/HPRD) [PMID 16169070]; HEMK1 (IntAct/BioGRID) [PMID 25416956, 31515488, 32296183]; HTR6 (IntAct/BioGRID) [PMID 28298427]; INPP1 (BioGRID) [PMID 35831314]; MAPK1 (IntAct/BioGRID) [PMID 32296183]; MAPK8IP2 (IntAct/BioGRID) [PMID 21900206]; NAA20 (BioGRID) [PMID 35831314]; NADK2 (BioGRID) [PMID 35831314]; NCK1 (IntAct/BioGRID) [PMID 32203420, 33961781]; NCK2 (IntAct/BioGRID) [PMID 21516116, 25416956, 25910212, 31515488, 32296183].
CHN1 interacts with NIF3L1 (BioGRID) [PMID 35831314]; PRKN (BioGRID) [PMID 35256949]; RAC1 (BioGRID/HPRD) [PMID 8496137, 32203420]; RNF123 (BioGRID) [PMID 29676528]; RPS3A (IntAct/BioGRID/HPRD) [PMID 16169070]; SLC25A31 (IntAct/BioGRID) [PMID 32203420]; SPG11 (IntAct); TGFBR1 (BIND/HPRD) [PMID 15761153]; TRIM25 (BioGRID) [PMID 29117863].